CDT1
Homo sapiens, Harmonizome dataset Pathway Commons Protein-Protein Interactions

chromatin licensing and DNA replication factor 1. The protein encoded by this gene is involved in the formation of the pre-replication complex that is necessary for DNA replication. The encoded protein can bind geminin, which prevents replication and may function to prevent this protein from initiating replication at inappropriate origins. Phosphorylation of this protein by cyclin A-dependent kinases results in degradation of the protein. [provided by RefSeq, Mar 2011] (NCBI Entrez Gene Database, 81620)

Link: http://www.ncbi.nlm.nih.gov/gene/81620
Set type: interacting protein
Association: protein-protein associations from low-throughput or high-throughput protein-protein interaction data
Measurement: association by data aggregation

Genes (73):
ANAPC5, ANAPC7, BAZ1B, CCNA1, CCNA2, CCNB1, CCNB2, CCND1, CCNE1, CCNE2, CCNJ, CDC20, CDC23, CDC5L, CDC6, CDK1, CDK2, CDK3, CDK4, CDK7, CDKN1A, CDKN1B, CDKN1C, CKS1B, CKS2,
COPS5, CREBBP, CUL1, CUL4A, CUL4B, DDB1, DDB2, DGCR8, DTL, E2F1, EP300, FOXO3, FZR1, GMNN, GOLGA2, GRWD1, HDAC11, HECW2, HSP90AA1, HSP90AB1, KAT2B, KAT7, KPNA2, KPNB1, MAPK1,
MAPK15, MAPK8, MCM4, MCM6, MCM7, MNAT1, NPM1, NRF1, ORC1, ORC2, PCNA, RB1, RBL1, RBL2, SKP2, SMARCA5, TCOF1, TOP1, TOP2A, TP63, TP73, UBB, UBC
